Organism: Mus musculus
Source: Gene Ontology annotations
Aspect: biological process
Evidence codes: IBA biological aspect of ancestor; IDA direct assay; IEA electronic annotation; IGI genetic interaction; IMP mutant phenotype; ISO sequence orthology; ISS sequence or structural similarity

Genes annotated directly (13):
- Ano6 (anoctamin 6): involved in, IMP PMID:25651887
- Appl2 (adaptor protein, phosphotyrosine interaction, PH domain and leucine zipper containing 2): involved in, IMP PMID:25568335
- C3 (complement component 3): involved in, IGI with UniProtKB:P05555 (has input amyloid-beta complex; has input App; occurs in microglial cell; part of amyloid-beta clearance) PMID:20199584; IMP (has input amyloid-beta complex; occurs in microglial cell; part of amyloid-beta clearance; has input ComplexPortal:CPX-1139) PMID:22438044; IMP (occurs in microglial cell; part of complement receptor mediated signaling pathway; occurs in dorsal lateral geniculate nucleus; occurs in post-embryonic organism) PMID:22632727
- Cd36 (CD36 molecule): acts upstream of or within, IDA PMID:16061696; IMP PMID:16061696
- Cd5l (CD5 antigen-like): involved in, IMP PMID:26726878; IEA; ISO
- F2rl1 (F2R like trypsin receptor 1): involved in, IEA; ISO
- Gata2 (GATA binding protein 2): involved in, ISO; IEA
- Itga2 (integrin alpha 2): involved in, ISO; IEA
- Nckap1l (NCK associated protein 1 like): involved in, IMP PMID:19015308
- Plcg2 (phospholipase C, gamma 2): acts upstream of or within, ISO
- Rab31 (RAB31, member RAS oncogene family): involved in, IMP PMID:25568335
- Stap1 (signal transducing adaptor family member 1): involved in, IDA (part of cellular response to lipopolysaccharide) PMID:19100238
- Trem2 (triggering receptor expressed on myeloid cells 2): acts upstream of, ISO | involved in, IMP PMID:25631124; IMP (occurs in synapse) PMID:29752066; ISS; IBA; 2 more

Genes annotated directly: involved in, ISO (4):
Ager, Fcgr1, Lbp, Pparg

Further genes annotated to more specific terms (1):
- Abca7 (ATP-binding cassette, sub-family A member 7)

GO term: positive regulation of phagocytosis, engulfment
Any process that activates or increases the frequency, rate or extent of the internalization of bacteria, immune complexes and other particulate matter or of an apoptotic cell by phagocytosis.
Identifier: GO:0060100
Parent terms: is a positive regulation of phagocytosis; is a regulation of phagocytosis, engulfment; is a positive regulation of membrane invagination
Regulates: positively regulates phagocytosis, engulfment
Child terms with annotated genes: positive regulation of engulfment of apoptotic cell (2)
